CD22 mediated BCR regulation
Homo sapiens, Harmonizome dataset Reactome Pathways 2024

Link: https://reactome.org/PathwayBrowser/#/R-HSA-5690714
Set type: pathway
Association: protein-pathway associations from curated pathways
Measurement: association by literature curation

Genes (9):
- CD22 (CD22 molecule)
- CD79A (CD79a molecule)
- CD79B (CD79b molecule)
- IGH (immunoglobulin heavy locus)
- IGL (immunoglobulin lambda locus)
- IGLL5 (immunoglobulin lambda like polypeptide 5)
- LOC102723407 (immunoglobulin heavy variable 4-38-2-like)
- LYN (LYN proto-oncogene, Src family tyrosine kinase)
- PTPN6 (protein tyrosine phosphatase non-receptor type 6)
